Organism: Mus musculus
Source: miEAA, GO Annotations indirect mature

microRNAs (6):
mmu-let-7b-5p mmu-miR-340-5p mmu-miR-181a-5p mmu-miR-297a-5p mmu-miR-182-5p mmu-miR-30e-5p

microRNA set: ear morphogenesis (GO:0042471)
